Organism: Canis lupus familiaris
Source: Gene Ontology annotations
Aspect: biological process
Evidence codes: IEA electronic annotation

Genes annotated directly: involved in, IEA (6):
- PEF1 (penta-EF-hand domain containing 1)
- NOLC1 (nucleolar and coiled-body phosphoprotein 1)
- CHRD (chordin)
- KBTBD8 (kelch repeat and BTB domain containing 8)
- LRP6 (LDL receptor related protein 6)
- TCOF1 (treacle ribosome biogenesis factor 1)

Further genes annotated to more specific terms (4):
EDN1, EDNRA, GSC, SOX9

GO term: neural crest formation
The formation of the specialized region of ectoderm between the neural ectoderm (neural plate) and non-neural ectoderm. The neural crest gives rise to the neural crest cells that migrate away from this region as neural tube formation proceeds.
Identifier: GO:0014029
Parent terms: is a epithelial to mesenchymal transition; is a anatomical structure formation involved in morphogenesis; part of chordate embryonic development
Child terms with annotated genes: neural crest cell fate commitment (4)
